Gene list: 500 genes up-regulated by SARS-CoV-2 in human pancreatic organoids from GSE151803
Species: Homo sapiens
Database: Enrichr library COVID-19 Related Gene Sets 2021
Study: GSE151803
Set type: gene sets from coronavirus studies: infection signatures, host interactors and screen hits
Resource: https://maayanlab.cloud/covid19/

Genes (438):
A2M, A4GALT, ABCB1, ABCD1, ABHD11, ABLIM2, ABLIM3, ACCS, ADAMTSL2, ADCY8, ADCYAP1, ADM, ADRA2C, AGPAT2, AGT, ALDH16A1, AMDHD2, ANAPC11, ANGPTL2, ANKLE1, AOX1, APOL2, APOL6, AQP10, AQP3,
ARL4D, ASCL1, ASL, ASPHD2, AURKAIP1, B2M, B3GNT7, B3GNT8, BAK1, BCL2L12, BCL3, BCL6, BHLHE40, BLOC1S3, BMF, BOLA1, BTN3A3, C1QTNF1, C1RL, C2, C2CD4A, C2CD4B, C3, C4B, C5AR1,
C8B, CA8, CALB2, CALCA, CARD11, CBLC, CBLN4, CBS, CCL2, CCL4L1, CCR10, CD72, CDC42EP1, CDH3, CDKN2A, CDO1, CEACAM1, CEBPD, CEL, CELA3B, CER1, CFB, CFC1, CHMP6, CHRD,
CHRM3, CISH, CLDN4, CLIC6, CNP, CNTN5, CNTNAP1, COL15A1, COPE, COX7A1, CP, CPA5, CRYBA4, CRYBB1, CSF1, CSMD2, CXCL2, CXCL5, CXCL6, CYB5R4, CYBA, DACT2, DAPK2, DHRS2, DRC10,
DTNBP1, DTX3L, EBF4, ECE1, ECHDC2, ECSIT, EEF1A2, EEF1D, EFEMP1, EFHD2, EFNA1, EGFL7, ELF3, ELFN1, ELMO1, EMILIN1, EML3, ETS2, EVA1A, EYA2, FAAH2, FBXO2, FEZ1, FFAR2, FLOT1,
FLT1, FLYWCH2, FOXA3, FOXJ1, FOXL1, FST, FTL, G0S2, GAD1, GADD45B, GADD45G, GALK1, GALNT9, GDAP1L1, GJB6, GLT8D2, GLYATL1, GLYATL2, GNS, GPD1L, GPNMB, GPR85, GPX1, GRAMD1A, GRAP2,
GRM4, GSDMD, GYG1, HABP2, HAPLN1, HAS2, HDHD3, HES1, HES6, HHEX, HK1, HLA-A, HLA-B, HLA-C, HLA-E, HMOX1, HOXB4, HPN, HPX, HS6ST1, HSD3B7, HSPA1A, HTR7, ICAM1, ID1,
ID2, IER3, IFI30, IFITM2, IFITM3, IGFBP2, IKZF4, IL13RA1, IL15RA, IL1R1, IL24, IL7, IRF1, IRF2BP1, IRF3, IRF7, ITGA1, ITPRIPL1, JADE1, JAK3, JOSD2, JUNB, KCNA4, KCNE4, KCNJ5,
KCNK1, KCNK15, KCNT2, KIF26B, KLHDC8B, KLHL25, KLHL41, KRT15, KRT18, KRT19, KRT8, LAMB2, LAMTOR4, LAPTM4B, LDHA, LGALS1, LGALS3BP, LOXL4, LPAR6, LRP10, LRP4, LRRC61, LRRTM1, LRRTM2, LSM12,
LYZ, MAN1A1, MAP6D1, MAPK4, MC1R, MDFI, ME3, MEF2C, MFAP4, MIIP, MMP11, MMP25, MMP9, MOB2, MPG, MSRB1, MT2A, MTFP1, MTUS1, MVP, MZT2A, NAMPT, NEGR1, NEIL2, NFATC4,
NFKBIA, NFKBIZ, NINJ1, NKAIN4, NLRC5, NNMT, NOB1, NPNT, NRSN2, NUBP2, NUDT22, OIP5, OLFML2B, OSBPL10, PAPSS2, PCDHB2, PCDHB9, PCOLCE, PDIA5, PHYKPL, PID1, PIM3, PKIG, PLEKHF1, PLEKHM2,
PLEKHO2, PLK2, PLK5, PLOD2, PLXNA4, PMAIP1, PODN, POLD4, PPIB, PPM1N, PPP1R1A, PROM1, PROS1, PRPF40B, PRRG4, PRSS2, PRSS22, PSMB10, PSMB8, PSME1, PSPN, PTGES2, PTHLH, PTX3, RAB20,
RAB42, RAP1GAP, RASL10A, RCN3, RDH10, RGS4, RHOC, RIPK4, RIPPLY3, RND1, ROM1, ROMO1, RPL10, RPL17, RPS19, RPUSD1, S100A3, S100B, S1PR5, SAMD11, SBNO2, SCN1B, SCN3A, SCN5A, SCN7A,
SDHAF1, SDSL, SEC61B, SEMA4B, SEMA7A, SERPINA1, SERPINA11, SERPINA3, SERPINE2, SERPING1, SERTM1, SFN, SIL1, SIVA1, SLC16A3, SLC18B1, SLC22A31, SLC25A6, SLC27A1, SLC2A1, SLC38A4, SLC39A1, SLC8B1, SLC9A9, SLCO2A1,
SMOX, SMTN, SNRPB, SOCS1, SOCS3, SOD2, SOX1, SPEF1, SPHK1, SPINK1, SPON2, SPR, SPSB1, SSH3, SST, SSTR5, STAT3, SUCNR1, SUSD4, SYK, SYNGR2, SYNPO, TACR1, TAP1, TAP2,
TDO2, TEAD4, TFAP4, TFF3, TFPT, TGFB1, TGIF1, TGM2, THAP3, THAP7, THBS3, THOC6, TLR2, TM4SF1, TM4SF18, TMEM115, TMEM163, TMEM176A, TMEM176B, TMEM37, TMEM51, TNF, TNFRSF1A, TNFRSF25, TNFSF11,
TPPP3, TPST2, TRADD, TRAPPC6A, TRIB1, TRIM69, TRIP6, TSEN34, TSHZ3, TSPO, TSSK3, TST, TUBB3, TWF2, TXNIP, TYMP, UBA7, UBB, UBD, UBE2L6, UBTD1, UNC5A, UNC5CL, UPP1, VIP,
VNN1, VNN2, VNN3P, VTN, VWA1, WDR38, WNT4, XBP1, YDJC, ZC3H12A, ZDHHC12, ZFP36, ZNF385D
